ZIRAM CTD 00007014
Homo sapiens, Enrichr library DSigDB

Set type: genes related to a drug: targets, kinase assay hits, perturbation signatures and literature links
Resource: http://tanlab.ucdenver.edu/DSigDB/DSigDBv1.0/

Genes (29):
FCGR3A, NR1H4, UBA1, TP53, MAPK1, PPARD, TNF, PPARG, CYCS, ESR1, CASP3, THRB, GZMB, HSPB1, ALDH1A1, GZMA, CYP19A1, CASP8, NR1I2, AR, MAPK3, PRF1, ALOX15, CASP9, KCNH2,
GZMK, GNLY, VDR, TPO
